NSC51331
Homo sapiens, Probes & Drugs

Targets (4):
- DNAB: biochemical pActivity 4.66
- RAD51 (RAD51 recombinase): biochemical pActivity 4.95
- RORC (RAR related orphan receptor C): biochemical pActivity 4.55
- TGR: biochemical pActivity 4.55
